Mitochondrially encoded regions
Homo sapiens, HGNC gene groups

Identifier: HGNC group 1973
Parent terms: subgroup of Mitochondrial genome (MT-)

Members (18):
- MT-7SDNA
- MT-ATT
- MT-CSB1
- MT-CSB2
- MT-CSB3
- MT-HPR
- MT-HSP1
- MT-HSP2
- MT-LSP
- MT-OHR
- MT-OLR
- MT-RNR3
- MT-TAS
- MT-TER
- MT-TFH
- MT-TFL
- MT-TFX
- MT-TFY
